# abnormality of the fibula

Organism: Homo sapiens
Source: Harmonizome dataset HPO Gene-Disease Associations
Set type: phenotype
Association: gene-phenotype associations by mapping disease genes to disease phenotypes
Measurement: association by data aggregation

An anomaly of the calf bone (fibula), one of the two bones of the calf. (Human Phenotype Ontology, HP_0002991)

Genes (37):
- AMER1 (APC membrane recruitment protein 1)
- ATP7A (ATPase copper transporting alpha)
- ATR (ATR checkpoint kinase)
- BHLHA9 (basic helix-loop-helix family member a9)
- BMPR1B (bone morphogenetic protein receptor type 1B)
- CANT1 (calcium activated nucleotidase 1)
- CLCN5 (Cl-/H+ antiporter 5)
- COL11A1 (collagen type XI alpha 1 chain)
- COL2A1 (collagen type II alpha 1 chain)
- CYP27B1 (cytochrome P450 family 27 subfamily B member 1)
- CYP2R1 (cytochrome P450 family 2 subfamily R member 1)
- DDR2 (discoidin domain receptor tyrosine kinase 2)
- DYNC2H1 (dynein cytoplasmic 2 heavy chain 1)
- EIF4A3 (eukaryotic translation initiation factor 4A3)
- FGFR2 (fibroblast growth factor receptor 2)
- FGFR3 (fibroblast growth factor receptor 3)
- FLNA (filamin A)
- FLNB (filamin B)
- FNBP4 (formin binding protein 4)
- GDF5 (growth differentiation factor 5)
- GPC6 (glypican 6)
- IFT122 (intraflagellar transport 122)
- IHH (Indian hedgehog signaling molecule)
- LMBR1 (limb development membrane protein 1)
- MIPOL1 (mirror-image polydactyly 1)
- PHEX (phosphate regulating endopeptidase X-linked)
- RBM8A (RNA binding motif protein 8A)
- SHH (sonic hedgehog signaling molecule)
- SHOX (SHOX homeobox)
- SLC34A3 (solute carrier family 34 member 3)
- SLC35D1 (solute carrier family 35 member D1)
- SMOC1 (SPARC related modular calcium binding 1)
- SOX9 (SRY-box transcription factor 9)
- TBX15 (T-box transcription factor 15)
- VDR (vitamin D receptor)
- WNT7A (Wnt family member 7A)
- ZBTB16 (zinc finger and BTB domain containing 16)

Link: http://compbio.charite.de/hpoweb/showterm?id=HP:0002991
